microRNA set: NONHSAG021033
Species: Homo sapiens
Database: miEAA, NPInter mature

microRNAs (6):
- hsa-miR-219a-5p
- hsa-miR-30e-3p
- hsa-miR-340-5p
- hsa-miR-488-3p
- hsa-miR-543
- hsa-miR-665
